Organism: Homo sapiens
Source: Enrichr library Jensen TISSUES
Set type: genes or proteins expressed in a tissue or cell type
Resource: http://tissues.jensenlab.org/

Genes (9):
DBF4, KREMEN2, PFKFB4, PGGT1B, PLAAT4, TBX22, TNS4, VANGL1, VANGL2

Gene set: psn1
